Gene list: telomere capping
Species: Homo sapiens
Database: Harmonizome dataset GO Biological Process Annotations 2023
Description: A process in which telomeres are protected from degradation and fusion, thereby ensuring chromosome stability by protecting the ends from both degradation and from being recognized as damaged DNA. May be mediated by specific single- or double-stranded telomeric DNA binding proteins. (Gene Ontology, GO_0016233)
Link: http://amigo.geneontology.org/amigo/term/GO_0016233
Set type: biological process
Association: gene-biological process associations from curated gene annotations
Measurement: association by literature curation

Genes (15):
- TERF1 (telomeric repeat binding factor 1)
- PRKDC (protein kinase, DNA-activated, catalytic subunit)
- TFIP11 (tuftelin interacting protein 11)
- TERF2IP (TERF2 interacting protein)
- TINF2 (TERF1 interacting nuclear factor 2)
- NBN (nibrin)
- ACD (ACD shelterin complex subunit and telomerase recruitment factor)
- CTC1 (CST telomere replication complex component 1)
- STON1 (stonin 1)
- TERF2 (telomeric repeat binding factor 2)
- DCLRE1B (DNA cross-link repair 1B)
- TENM1 (teneurin transmembrane protein 1)
- POT1 (protection of telomeres 1)
- MRE11 (MRE11 double strand break repair nuclease)
- RAD50 (RAD50 double strand break repair protein)
